GO term: ABC-type protein transporter activity
Species: Arabidopsis thaliana
Database: Gene Ontology annotations
Description: Enables the transfer of a solute or solutes from one side of a membrane to the other according to the reaction: ATP + H2O + protein(out) = ADP + phosphate + protein(in).
Identifier: GO:0015462
Synonyms: ABC-type protein transmembrane transporter activity; protein ABC transporter
Parent terms: is a protein-transporting ATPase activity; is a ABC-type transporter activity
Aspect: molecular function
Evidence codes: IEA electronic annotation; TAS traceable author statement

Genes annotated directly (2):
- TIM44-2 (translocase inner membrane subunit 44-2): enables, TAS PMID:12692332; IEA
- TIM44-1 (translocase inner membrane subunit 44-1): enables, TAS PMID:12692332; IEA
